microRNA set: LIME1
Species: Homo sapiens
Database: miEAA, NPInter mature

microRNAs (15):
hsa-miR-103a-2-5p, hsa-miR-15b-5p, hsa-miR-16-1-3p, hsa-miR-195-3p, hsa-miR-199a-5p, hsa-miR-199b-5p, hsa-miR-214-5p, hsa-miR-346, hsa-miR-361-3p, hsa-miR-370-3p, hsa-miR-424-5p, hsa-miR-491-3p, hsa-miR-497-3p, hsa-miR-503-3p, hsa-miR-532-3p
